Organism: Homo sapiens
Source: ChEA3 tissue library, hematopoietic
Content: genes co-expressed with the factor in samples of this tissue

Co-expressed genes (300):
RP4-569D19.5, BTBD9, BTBD7P1, SPATA4, PLCE1, SHOX, HEPACAM, RP11-93O17.2, CXCL14, AC006509.7, SLC60A2P1, HNRNPA1P54, GABBR2, EYA1, PCDHGA10, MSX1, MIXL1, ZNF688, FAM107A, TTC28, GPM6A, SOX11, RP13-93L13.2, SLC13A5, CELF4,
FGF8, NABP1, RP11-113I24.1, FADS3, CTD-2062F14.2, CACNA1D, RP11-129I12.3, RP11-44M6.3, SIX3, NEUROD2, CAMK2B, NEUROD1, KLLN, PDGFA, SEZ6, SLITRK4, CACNA1A, RP11-628J14.1, NCALD, LRTM1, MYO10, SDC3, PARD6B, RPSAP48, SLITRK2,
CTB-147N14.7, AC009947.2, RP5-1193P9.2, AC006335.10, IGHVII-62-1, RP11-529J17.5, RP11-17E15.1, FXYD6P3, RP11-627K11.5, TSPY21P, AC087651.1, AC005042.1, AC006499.9, AC007322.5, AC008622.1, AC008641.1, AC011380.1, AC012363.1, AC016734.1, AC018902.1, AC022210.1, AC026449.1, AC055866.1, AC069499.1, AC073130.2,
AC091304.1, AC098784.1, AC104581.1, AC105009.1, AC126407.1, AL049872.1, AL138751.1, AL158839.1, AL356135.1, AP001888.1, CR759815.1, CR847794.1, CT476828.15, CT476828.7, CT476828.8, CTD-2031P19.4, GU182354.5, GU182358.3, HCG19P, IGHD1-1, IGHD1-14, IGHD1-20, IGHD1-26, IGHD1-7, IGHD1OR15-1A,
IGHD1OR15-1B, IGHD2-21, IGHD4-11, IGHD4-17, IGHD4-23, IGHD4-4, IGHD4OR15-4A, IGHD4OR15-4B, IGHD5-12, IGHD5-18, IGHD5-24, IGHD5-5, IGHD5OR15-5A, IGHD5OR15-5B, IGHD6-13, IGHD6-19, IGHD6-25, IGHD6-6, IGHD7-27, IGHV1OR16-2, IGHVIII-22-2, KRT18P53, NMTRS-TGA3-1, RP1-66C13.2, RP11-145M9.2,
RP11-157B13.10, RP11-23E10.5, RP11-324E6.8, RP11-395E19.5, RP11-432M8.4, RP11-435I10.6, RP11-467N20.8, RP11-552E4.4, RP6-166C19.17, RP6-166C19.18, RP6-166C19.20, RP6-166C19.23, RPL41P5, TRBD1, TRDD1, TRDD2, TRDD3, TSPY16P, USP9YP22, USP9YP24, WI2-1043J20.1, AC063956.1, AC063956.2, GS1-388B5.8, RP11-105L10.1,
AC087499.8, CH17-184J24.5, RP11-483E23.12, RP11-536P16.11, RP11-507A3.1, CTD-2057D4.2, CT47A6, RP13-177J6.1, RP13-177J6.2, RP11-153F5.2, TRAPPC2P9, TSPY18P, TSPY19P, AC010154.2, RP1-37N7.7, ELOCP13, CYP3A137P, CTD-2579N5.4, DUX4L12, RP11-790L1.3, RP11-42I10.3, RP11-485B17.12, KRTAP9-11P, CH17-223I5.7, GU182354.3,
RP4-608O15.3, AP000351.4, KRTAP5-14P, RP11-1236K1.11, RP11-492L8.1, AL135842.1, PRAMEF28P, AC137527.2, RP6-166C19.12, RP6-166C19.13, RP6-166C19.15, RP6-166C19.16, RP6-166C19.19, RP6-166C19.21, REXO1L4P, KSR1P1, RP11-568A7.1, RPS27AP14, RP11-564H18.1, RP1-202I21.3, RP11-932O9.3, CD47, SLC25A1P2, RP1-232L24.5, RP5-1014O16.9,
RP11-373F14.2, RP11-160K17.1, RP11-657G5.2, RP1-138A5.2, GU182353.5, PLA2G12AP2, AGPAT5P1, RP11-167H9.1, ELOCP5, RP5-901A4.5, CTD-2194M22.1, GU182355.5, RP11-726G23.8, ELOCP4, AC007557.5, RP11-700E23.3, RP11-1437A8.7, RP11-23E10.7, BCDIN3D, USP9YP8, OR9G2P, RP11-521D12.4, RP1-107N3.2, RP1-209B9.2, RP11-144A16.4,
AC004386.3, RP11-75A5.1, GU182352.6, RP11-450H5.4, RAB12, GJD2, RP11-475F14.1, ELOCP17, RP3-393B19.1, AC007274.5, MTCO3P46, RP11-468N14.8, RP11-14J16.1, RP11-121C1.1, CTC-457E21.7, AC009518.3, RP4-667H12.4, RP11-37O16.8, RP13-359K18.1, RP11-468N14.7, RP11-148O7.2, IGHVIII-25-1, RBM22P7, AC006445.1, MTND5P22,
RP11-510N19.3, TRIM60P10Y, TAAR7P, WBP1LP5, RCC2P2, HLA-DQB3, HMGN1P34, MRPS17P3, RP11-484M3.5, CRPP1, ELOCP10, ELOCP34, AC009121.1, AL133475.1, HLA-N, DEFB117, ELOCP11, ELOCP16, AC007274.2, CTD-2331H12.9, MTND1P1, IGHD2OR15-2A, IGHD2OR15-2B, RP5-1021I20.7, RP13-34L8.8,
IGKV3-34, RP11-366N18.2, GS1-388B5.6, TSPY24P, RP11-380I20.2, GAPDHP53, RP11-295P22.3, MEF2AP1, HSPE1P24, REXO1L9P, MTND4LP3, CH17-184J24.3, CH17-184J24.4, CH17-220P3.1, CH17-220P3.2, CH17-220P3.3, RP11-1437A8.2, REXO1L5P, RP11-163O19.3, ARL5AP1, AC073465.2, RP11-575N15.1, OR5AQ1P, RP11-147B8.3, RP11-80F22.16

Transcription factor: PPARA (peroxisome proliferator activated receptor alpha)
